Organism: Homo sapiens
Source: Harmonizome dataset Tabula Sapiens Gene-Cell Associations
Set type: cell type
Association: gene-cell type associations by differential expression of gene across cell types
Measurement: gene expression by RNA-seq

Genes (100):
HBA2, HBA1, TRIM58, ALAS2, SNCA, SLC4A1, HACD1, NRL, CSTB, GMPR, MYL4, TCAP, ROM1, SLC25A4, CRYAB, CRX, PDZK1IP1, AIPL1, CMBL, TMOD1, C1QB, RNF152, SMIM24, TMCC2, MDH1,
GYPB, HBQ1, HTN1, STRADB, TMEM158, SCGB2A1, RCVRN, S100A2, PAX6, TESC, TPM2, FTL, ACTA2, KRT1, KRT14, S100A9, APOE, SLC25A39, C1QA, SLC25A37, CHI3L1, AZGP1, LTF, QDPR, S100A8,
SCGB3A1, SCD, GNGT1, OSBP2, CHCHD10, KLF1, LCN1, PERP, SLPI, GPX3, CA2, KRT15, PDHA1, IGFBP6, CLU, NME4, CYB5A, PRDX2, IGF2BP2, TM7SF2, ECHS1, PCSK1N, EIF1AY, TNNI2, CLDN1,
AHSP, MGP, CD36, COX7B, GSN, CYSTM1, ICAM1, AQP5, CA1, RHO, GPNMB, RBM38, SPTB, PLA2G2A, CNGA1, TIMM8B, SELE, SOX6, SLC2A1, NDUFS6, LYZ, BPGM, PGRMC1, CTSZ, PLTP

Gene list: Eye-erythroid lineage cell
erythroid lineage cell from eye associated with CL_0000764 (Tabula Sapiens)
